# GENTIAN VIOLET CATION

Organism: Homo sapiens
Source: Harmonizome dataset DGIdb Drug Targets 2026
Set type: drug
Association: protein-drug associations by data aggregation and curation
Measurement: association by data aggregation

Genes (17):
USP2 SNCA GBA1 APP BLM THRB RORC RECQL PPARG MAPK1 USP1 ESR1 KCNH2 MAPT VDR CYP3A4 AR

Link: https://dgidb.org/results?searchType=drug&searchTerms=GENTIAN VIOLET CATION
